Gene list: PMC4496176-oncotarget-06-8687-s002.xls-breast down-regulated-Unnamed 77
Species: Homo sapiens
Database: Enrichr library Rummagene signatures
Study: PMC4496176
Set type: gene sets mined from supplementary tables of open-access papers
Resource: https://rummagene.com/

Labelled down (43):
- RPA1 (replication protein A1)
- PCNA (proliferating cell nuclear antigen)
- DDB1 (damage specific DNA binding protein 1)
- CUL4A (cullin 4A)
- WSB2 (WD repeat and SOCS box containing 2)
- RFC3 (replication factor C subunit 3)
- RFC4 (replication factor C subunit 4)
- MNAT1 (MNAT1 component of CDK activating kinase)
- POLE (DNA polymerase epsilon, catalytic subunit)
- CCNH (cyclin H)
- ERCC3 (ERCC excision repair 3, TFIIH core complex helicase subunit)
- RPA2 (replication protein A2)
- RAD23A (RAD23 nucleotide excision repair protein A)
- CETN2 (centrin 2)
- POLD4 (DNA polymerase delta 4, accessory subunit)
- RFC2 (replication factor C subunit 2)
- POLE2 (DNA polymerase epsilon 2, accessory subunit)
- POLD3 (DNA polymerase delta 3, accessory subunit)
- GTF2H2C (GTF2H2 family member C)
- POLD2 (DNA polymerase delta 2, accessory subunit)
- POLD1 (DNA polymerase delta 1, catalytic subunit)
- DDB2 (damage specific DNA binding protein 2)
- GTF2H4 (general transcription factor IIH subunit 4)
- ERCC8 (ERCC excision repair 8, CSA ubiquitin ligase complex subunit)
- POLE3 (DNA polymerase epsilon 3, accessory subunit)
- POLE4 (DNA polymerase epsilon 4, accessory subunit)
- RPA3 (replication protein A3)
- LIG1 (DNA ligase 1)
- GTF2H2 (general transcription factor IIH subunit 2)
- ERCC2 (ERCC excision repair 2, TFIIH core complex helicase subunit)
- GTF2H2C_2 (GTF2H2 family member C, copy 2)
- XPC (XPC complex subunit, DNA damage recognition and repair factor)
- RFC1 (replication factor C subunit 1)
- ERCC4 (ERCC excision repair 4, endonuclease catalytic subunit)
- CDK7 (cyclin dependent kinase 7)
- GTF2H1 (general transcription factor IIH subunit 1)
- XPA (XPA, DNA damage recognition and repair factor)
- GTF2H5 (general transcription factor IIH subunit 5)
- CUL4B (cullin 4B)
- RBX1 (ring-box 1)
- RAD23B (RAD23 nucleotide excision repair protein B)
- ERCC1 (ERCC excision repair 1, endonuclease non-catalytic subunit)
- ERCC5 (ERCC excision repair 5, endonuclease)
